GO term: cholesterol homeostasis
Species: Caenorhabditis elegans
Database: Gene Ontology annotations
Description: Any process involved in the maintenance of an internal steady state of cholesterol within an organism or cell.
Identifier: GO:0042632
Parent terms: is a sterol homeostasis
Aspect: biological process
Evidence codes: IBA biological aspect of ancestor; IEA electronic annotation; IGI genetic interaction; IMP mutant phenotype

Genes annotated directly (6):
- mboa-1 (O-acyltransferase): involved in, IEA
- ncr-1 (NPC intracellular cholesterol transporter 1 homolog 1): involved in, IMP PMID:10801441; IBA
- abch-1 (ABC transporter domain-containing protein): involved in, IBA
- unc-55 (Nuclear hormone receptor unc-55): involved in, IBA
- nhr-8 (Nuclear hormone receptor family member nhr-8): involved in, IMP (occurs in intestinal cell) PMID:23931753
- ncr-2 (NPC intracellular cholesterol transporter 1 homolog 2): involved in, IGI with ncr-1 PMID:15509773; IBA
